# BL664 (RFC3)

Organism: Homo sapiens
Source: Harmonizome dataset NURSA Protein Complexes
Set type: protein complex
Association: protein-protein complex associations by identification of protein in complex recovered using IP-MS
Measurement: protein complex by immuno-precipitation followed by mass spectrometry

Genes (104):
- ACTB (actin beta)
- ACTC1 (actin alpha cardiac muscle 1)
- ACTL6A (actin like 6A)
- API5 (apoptosis inhibitor 5)
- COPZ1 (coat protein complex I subunit zeta 1)
- DARS1 (aspartyl-tRNA synthetase 1)
- DCD (dermcidin)
- DDX21 (DExD-box helicase 21)
- DDX3Y (DEAD-box helicase 3 Y-linked)
- DDX5 (DEAD-box helicase 5)
- DEK (DEK proto-oncogene)
- DIAPH3 (diaphanous related formin 3)
- EEF1A1 (eukaryotic translation elongation factor 1 alpha 1)
- EEF1A2 (eukaryotic translation elongation factor 1 alpha 2)
- EIF2S2 (eukaryotic translation initiation factor 2 subunit beta)
- EIF4A2 (eukaryotic translation initiation factor 4A2)
- EXOSC4 (exosome component 4)
- EXOSC9 (exosome component 9)
- FEN1 (flap structure-specific endonuclease 1)
- FIP1L1 (factor interacting with PAPOLA and CPSF1)
- FLYWCH2 (FLYWCH family member 2)
- GATAD2B (GATA zinc finger domain containing 2B)
- GTF2I (general transcription factor IIi)
- GTF3C5 (general transcription factor IIIC subunit 5)
- H1-3 (H1.3 linker histone, cluster member)
- HASPIN (histone H3 associated protein kinase)
- HDAC1 (histone deacetylase 1)
- HDAC2 (histone deacetylase 2)
- HNRNPC (heterogeneous nuclear ribonucleoprotein C)
- HNRNPD (heterogeneous nuclear ribonucleoprotein D)
- HNRNPK (heterogeneous nuclear ribonucleoprotein K)
- HNRNPM (heterogeneous nuclear ribonucleoprotein M)
- HSP90AB1 (heat shock protein 90 alpha family class B member 1)
- HSPA1B (heat shock protein family A (Hsp70) member 1B)
- HSPA5 (heat shock protein family A (Hsp70) member 5)
- HSPA6 (heat shock protein family A (Hsp70) member 6)
- HSPA8 (heat shock protein family A (Hsp70) member 8)
- HSPA9 (heat shock protein family A (Hsp70) member 9)
- HSPB1 (heat shock protein family B (small) member 1)
- HSPD1 (heat shock protein family D (Hsp60) member 1)
- KDM1A (lysine demethylase 1A)
- KIF23 (kinesin family member 23)
- KPNB1 (karyopherin subunit beta 1)
- LMNA (lamin A/C)
- MAD1L1 (mitotic arrest deficient 1 like 1)
- MATR3 (matrin 3)
- MOB1A (MOB kinase activator 1A)
- NONO (non-POU domain containing octamer binding)
- NUMA1 (nuclear mitotic apparatus protein 1)
- PACSIN3 (protein kinase C and casein kinase substrate in neurons 3)
- PCBP2 (poly(rC) binding protein 2)
- PCMT1 (protein-L-isoaspartate (D-aspartate) O-methyltransferase)
- PLOD1 (procollagen-lysine,2-oxoglutarate 5-dioxygenase 1)
- PLOD3 (procollagen-lysine,2-oxoglutarate 5-dioxygenase 3)
- POLDIP3 (DNA polymerase delta interacting protein 3)
- POLR1C (RNA polymerase I and III subunit C)
- PRDX1 (peroxiredoxin 1)
- PRDX6 (peroxiredoxin 6)
- PUF60 (poly(U) binding splicing factor 60)
- RACGAP1 (Rac GTPase activating protein 1)
- RANGAP1 (Ran GTPase activating protein 1)
- RARS1 (arginyl-tRNA synthetase 1)
- RBM14 (RNA binding motif protein 14)
- RBMXL1 (RBMX like 1)
- RCOR1 (REST corepressor 1)
- RFC2 (replication factor C subunit 2)
- RFC3 (replication factor C subunit 3)
- RFC4 (replication factor C subunit 4)
- RFC5 (replication factor C subunit 5)
- RPL10A (ribosomal protein L10a)
- RPL11 (ribosomal protein L11)
- RPL14 (ribosomal protein L14)
- RPL18 (ribosomal protein L18)
- RPL24 (ribosomal protein L24)
- RPL29 (ribosomal protein L29)
- RPL6 (ribosomal protein L6)
- RPL7 (ribosomal protein L7)
- RPL7A (ribosomal protein L7a)
- RPLP0 (ribosomal protein lateral stalk subunit P0)
- RUVBL1 (RuvB like AAA ATPase 1)
- RUVBL2 (RuvB like AAA ATPase 2)
- SCAF4 (SR-related CTD associated factor 4)
- SFPQ (splicing factor proline and glutamine rich)
- SHCBP1 (SHC binding and spindle associated 1)
- SNX9 (sorting nexin 9)
- TARDBP (TAR DNA binding protein)
- TOP2A (DNA topoisomerase II alpha)
- TOP2B (DNA topoisomerase II beta)
- TRIM21 (tripartite motif containing 21)
- TRIP13 (thyroid hormone receptor interactor 13)
- TTF2 (transcription termination factor 2)
- TUBA1B (tubulin alpha 1b)
- TUBA3E (tubulin alpha 3e)
- TUBB (tubulin beta class I)
- TUBB3 (tubulin beta 3 class III)
- TUBB4B (tubulin beta 4B class IVb)
- U2AF1 (U2 small nuclear RNA auxiliary factor 1)
- UBQLN4 (ubiquilin 4)
- VIM (vimentin)
- WDR18 (WD repeat domain 18)
- XRCC6 (X-ray repair cross complementing 6)
- ZGPAT (zinc finger CCCH-type and G-patch domain containing)
- ZMYM2 (zinc finger MYM-type containing 2)
- ZNF326 (zinc finger protein 326)
